Organism: Homo sapiens
Source: DisGeNET, all sources
Class: Experimental Model of Disease

Score 0.3 or more (54):
CCL2, ABCF1, PARP1, AGT, AHR, CASP1, CD40LG, CCR1, CCR6, CSF2, EGR1, CXCR3, CXCL1, HMOX1, IFNG, IKBKB, IL1B, IL1R1, IL2RB, IL4, IL5RA, IL6, IL6ST, CXCR2, IL13,
IL17A, IL18, ITGB2, CXCL9, MYD88, MYLK, PF4, POMC, CCL4, CCL7, CCL8, CCL11, CCL17, CCL19, CCL20, CCL24, CXCL5, CX3CL1, SPP1, TGFB1, TLR4, TNF, TNFRSF1A, TNFRSF1B, IL1R2,
CCR9, SIRT1, IL33, CCR2

Disease: Experimental Lung Inflammation
UMLS: C0887898
